Organism: Gallus gallus
Source: Gene Ontology annotations
Aspect: molecular function
Evidence codes: IEA electronic annotation; ISS sequence or structural similarity

Genes annotated directly (4):
- TDRD3 (tudor domain containing 3): enables, IEA; ISS
- UHRF1 (ubiquitin like with PHD and ring finger domains 1): enables, IEA
- ZMYND8 (zinc finger MYND-type containing 8): enables, IEA
- FMR1 (Fragile X messenger ribonucleoprotein 1): enables, IEA

Further genes annotated to more specific terms (40):
ATRX, BRD2, BRD3, BRD7, CBX1, CBX2, CBX3, CBX5, CBX8, CDYL, CHD5, DNMT1, DPF2, HDGFRP2, ING1, ING3, ING4, KMT2E, LRWD1, MLLT3, MORC4, MPHOSPH8, MSH6, MTF2, PHF13,
PHF19, PHF2, PYGO1, RAG2, SGF29, SPIN1, SPIN1L, SUV39H2, SUZ12, TAF3, TAF7, TNRC18, TRIM24, YEATS4, ZMYND11

GO term: histone H3 reader activity
A histone reader that specifically binds either to an unmodified histone H3 or a form modified by a post-translational modification on a specific residue. The most common PTMs on histones are methylation, acetylation and phosphorylation.
Identifier: GO:0140006
Parent terms: is a histone reader activity
Child terms with annotated genes: histone H3K27me3 reader activity (6); histone H3K9me2/3 reader activity (14); histone H3K4me3 reader activity (12); histone H3K36me3 reader activity (5); histone H3K14ac reader activity (4); histone H3K18cr reader activity (1); histone H3K9cr reader activity (1); histone H3K27cr reader activity (1); histone H3K18ac reader activity (2); histone H3K9ac reader activity (1); histone H3K4me1 reader activity (1); histone H3K23ac reader activity (1); histone H3K27ac reader activity (2); histone H3K18ub reader activity (1); histone H3K23ub reader activity (1); histone H3K14ub reader activity (2)
